Disease: mitochondrial complex IV deficiency nuclear type 9
Species: Danio rerio
Database: Alliance of Genome Resources disease annotations
Description: A COX deficiency, infantile mitochondrial myopathy that has material basis in homozygous mutation in the COA5 gene on chromosome 2q11.
Identifier: DOID:0080359
Synonyms: CEMCOX3; fatal infantile cardioencephalomyopathy due to cytochrome c oxidase (COX) deficiency-3; fatal infantile cardioencephalomyopathy due to cytochrome c oxidase deficiency 3; MC4DN9
Parent terms: is a COX deficiency, infantile mitochondrial myopathy; is a autosomal recessive disease
Evidence codes: IEA electronic annotation

Associated genes (1):
- coa5 (cytochrome C oxidase assembly factor 5): implicated via orthology, IEA based on COA5 (Hsa)
